Progressive neurologic deterioration
Homo sapiens, DisGeNET, all sources

UMLS: C1854838
Class: Finding

Score 0.1 to 0.3 (33):
ADSL ASAH1 CRAT CTNS GBA1 GCH1 HSD17B10 HNF4A IDUA KCNJ11 LMNB1 NAGLU NDUFA6 PDGFRB PTS ALDH18A1 QDPR ABCC8 HNF1A UCP2 VCP EPM2A SYNJ1 ST3GAL5 ITM2B
HIBCH TINF2 RRM2B TIMMDC1 MCOLN1 REPS1 HEPACAM NHLRC1
